# GO0006488 dolichol linked oligosaccharide biosynthetic process

Organism: Homo sapiens
Source: miEAA, miRWalk GO mature

microRNAs (43):
hsa-miR-24-3p, hsa-miR-148b-3p, hsa-miR-98-5p, hsa-miR-26a-5p, hsa-miR-590-3p, hsa-miR-101-3p, hsa-miR-484, hsa-miR-128-3p, hsa-miR-100-5p, hsa-miR-192-5p, hsa-miR-30a-5p, hsa-miR-330-5p, hsa-miR-4326, hsa-miR-30b-5p, hsa-miR-149-5p, hsa-miR-18b-5p, hsa-miR-133a-3p, hsa-miR-324-5p, hsa-let-7b-5p, hsa-miR-222-3p, hsa-miR-124-3p, hsa-miR-615-3p, hsa-miR-19b-3p, hsa-miR-193b-3p, hsa-miR-331-3p,
hsa-miR-7-5p, hsa-miR-103a-3p, hsa-miR-92a-3p, hsa-miR-26b-5p, hsa-miR-155-5p, hsa-miR-320a-3p, hsa-miR-1-3p, hsa-miR-125a-5p, hsa-let-7e-5p, hsa-miR-328-3p, hsa-miR-32-5p, hsa-miR-335-5p, hsa-miR-34a-5p, hsa-miR-215-5p, hsa-miR-877-3p, hsa-miR-877-5p, hsa-miR-455-3p, hsa-miR-16-5p
